Set: EFM19
Species: Homo sapiens
Database: Harmonizome dataset CCLE Cell Line Gene Expression Profiles
Set type: cell line
Association: gene-cell line associations by differential expression of gene across cell lines
Measurement: gene expression by microarray

High expression (427):
SPTSSB, MESP2, RBL2, PWWP3B, AKTIP, ARL3, SFXN2, CHD9, POLR3A, TRIM8, DLG5, ZNF579, C17orf75, ZNF577, KCNK5, PPIF, KRT37, EIF2S1, ZNF710, ZMIZ1, FIZ1, GREB1, KCNF1, ZNF649, LOC285593,
MAGEA11, TRPS1, FREM2, MAP6D1, RMND1, UBE2F, KRT35, RPL28, ZNF217, RPS24, DCPH1, COMTD1, ZNF207, ZNF91, COL2A1, PGR, HSD17B1, HSPB8, LSM14B, PRXL2A, RBP5, GOLM1, SLC7A13, KRT32, TSPYL1,
KAT6B, ZNF629, SLK, SUZ12, IL20, SEC24C, STN1, ASB13, ADK, KL, ESR1, PTH1R, ZNF512B, RHOT1, COIL, PREX1, ATXN1, ZNF581, SIAH2, EIF4A3, TAL1, CA12, EMP2, GID8, NEURL1,
ZNF350, TMEM121, MESP1, NAT14, NELFCD, HOXC10, GLO1, CRAT, TPRN, AP3M1, HOXC9, CHCHD1, MSL1, SCUBE2, ZWINT, LOC284379, ACOT4, ZNF784, TTC39A, FANCG, YTHDF1, HOXC11, HOXC4, SCGB1D2, SLURP1,
CRISP1, HTR3C, DIO1, ERMP1, SNRNP35, RXFP2, SLC26A11, ABAT, TAB2, MED13L, ZNF614, SUSD3, PDE8B, SLC66A3, COPS9, MRS2, WWP1, ALOX15B, ZNF830, EFHD1, CCDC170, HOXC6, STOML2, BMPR1B, MKS1,
AMZ1, CLIC6, DSCAM-AS1, ZNF718, RGL2, PLIN5, FBP1, BPIFB1, PPT1, C5AR2, LINC00312, LRRC52, SCGB2A2, KPNA1, SLC34A3, LIN28A, MREG, CHD2, LOC100506319, INE1, ACTA1, VCP, CSTF1, PSG9, LRRN2,
LCMT1, DNAJC5G, TSSK2, KCTD3, SNED1, TMEM52B, GINM1, PCMT1, VPS52, BTBD9, CYP2B7P, TINCR, CTNNA3, RAE1, RFPL3, HDAC11, UNC119, SAMD8, FKBP4, SAG, ANXA9, LOC100505835, LOC389332, TMEM79, TAC3,
EIF4EBP2, ZFYVE9, F7, CPAMD8, TMEM235, SFTPA2, BPIFA4P, OR1D2, TMEM164, ACOT6, PRELID3B, IFT140, APPBP2, KDM4B, GNG13, NAIF1, ARPIN, CHIT1, ETNK2, UPK1A, IGDCC3, P3H4, PEX11A, FTO, ARHGEF39,
ZNF615, SDHC, MUC6, TAF4, RBM17, PPP1R3D, TFAP2C, GTF3C4, RAB40C, TJP3, MMUT, FRS2, OR10A5, REEP6, PGLYRP2, TASOR2, INSYN1, HEATR4, SMG8, MYL3, KCNT1, HOXC5, GSPT1, NEBL, GNRHR,
ZNF552, GRPR, CCDC120, KLHL11, OR2H1, AMD1, UNG, MROH6, LRSAM1, MBL1P, RPS21, LOC100130264, LINC00317, ISOC2, CYB5A, ARHGEF15, TSC22D3, BRWD1, P2RX4, ZBTB42, CUX2, STK16, KIAA1210, PRKAR2A, COX6C,
SUPT16H, UBE3B, EDDM3B, CMYA5, THSD4, ADCY4, ZNF625, MPV17L, PCP2, SKA2, SS18L1, PSPC1, DAPK2, DDI1, LOC285423, PLIN1, ZMYND10, GPR78, KRTAP4-2, LRRC10B, SLC10A1, CLEC3A, KAT2A, XBP1, FBXW2,
ZER1, TAF11, NHLRC4, FAM110A, VEZF1, TAAR5, PRSS27, PITX1, GP2, GSTO2, CFAP276, DUSP15, DCAF4, DHTKD1, NDST2, PTGER3, HINT3, ZNF628, CAMK2G, GDF3, SDK2, AR, RASL12, YME1L1, FAM174B,
PPP4C, THAP6, CACNA1I, ABCC13, SLC7A4, ABT1, SCN10A, SIDT2, GATA3, ANKRD60, GMEB2, IGFBP5, HDLBP, CCN6, MIR1915HG, GLRA1, PAQR6, RHBDF1, ZNF221, DUSP16, NYAP1, RET, ALOX12, RHBDL3, DIDO1,
PIGO, ANXA11, CCDC6, PHF12, FAM149B1, GRHL3, WDR26, CIMIP2B, PPY, TRAF3IP2, TFF1, STON1, ZBTB11, PPP3CA, KLF8, MBOAT1, CRABP1, EPOP, ZNF239, ZFYVE21, NR5A2, INTS14, BPIFC, LOC286370, RPGRIP1L,
IRX2, ATOH1, HPDL, SMYD2, SRARP, CHST8, LKAAEAR1, CAPS, ASIC2, RPL15, LOC100131496, LMTK3, ATXN8OS, MICU2, CDSN, KAT8, MFSD8, OCRL, LMO4, GREB1L, MB, DCTPP1, PHEX, ARHGDIG, CAMK2B,
CRACR2B, CIB3, GNAS, TCTN2, ITPK1-AS1, ZNF251, KRT23, MAB21L4, PMPCA, SAR1A, WFDC12, GAPVD1, S100A14, ZBTB7A, TGFBR3, OR7A5, EHMT1, SENP6, RARA, TCFL5, LATS1, YTHDC1, CACNG4, OSBPL2, RHPN1-AS1,
JAK1, ZNF605, EBF4, LINC02878, KRT74, LOC100128993, NPPC, LOC400794, SSMEM1, MMRN2, ZMYM5, NUFIP2, SAYSD1, ANAPC7, AIPL1, CYP4Z2P, LOC285740, MRGBP, TG, RPS6KB1, CLSTN3, PRR14, APTX, DHX40, AAGAB,
PIK3CB, LOC100652931

Low expression (255):
POLR3D, SNHG6, AURKAIP1, COPS5, TTC33, GADD45A, POLB, ATAD3A, ARL13B, DCAF17, ERI1, STYXL1, FNTA, INTS11, WBP2, RAB2A, NAPG, PSMC5, ANKRD36BP2, MDH2, SH3KBP1, IMPA1, TBL2, TMX4, NUDC,
SDCBP, OSTM1-AS1, RALBP1, IFNAR2, MFHAS1, PHF21A, PFKP, LRRC47, VPS4A, TGS1, THNSL1, NCOR1, TMEM126A, GNB1, ARMC1, PARK7, DPYSL2, IFT74, BPNT2, MAP2K4, MRPL20, ERLIN2, GPN2, METTL23, USP14,
NFE2L1, PPP4R1, LIMK1, HOOK3, RNMT, CSPP1, CFAP68, SMCHD1, MPV17, CBX3P2, IFI27L1, CAMTA1, NAB1, KANSL1-AS1, UBXN2B, FASTKD1, VDAC3, DHDDS, AKR1B1, RAB8A, AP3M2, METTL4, VPS37A, TTC32, SDF4,
PM20D2, TXNRD1, CCDC93, SACS, SLC38A10, TRIM68, EIF2D, RNF170, PLPBP, CEP104, AAMDC, SIMC1, OSBPL3, STRAP, PCGF5, GPS2, SKAP2, VAPA, SNX11, MAP4K4, PSMB10, RUSF1, CCDC82, PRKAA1, GOT1,
NIPBL, FAAP20, RAB12, FTSJ3, ACOT7, LPIN2, CAPRIN2, ERICH1, SEH1L, B3GALT6, WDSUB1, JRKL, TMEM64, CCDC90B, RER1, DUSP22, MAK16, NARS1, STX19, PNPO, SIK3, TM2D2, FAM135A, PALS2, CCNG1,
RWDD2B, PPME1, REX1BD, PRKAG2, RAB11FIP2, KRCC1, MIB2, CPA6, CHMP7, COL11A1, ARFGEF1, TBL1X, TBC1D19, ZNF18, NAMPT, CITED1, PGBD1, LIMS1, PSMA1, SPDL1, AFG3L2, IL4I1, UBE2J2, R3HCC1, RNF19B,
MOSPD2, PLAA, NOC2L, METTL5, INSIG2, RCBTB2, NUDCD2, DERA, KXD1, PI4K2A, EXOSC1, ADD3, INSC, GSTK1, NDUFAF7, ZDHHC18, PEX10, HSD17B11, YWHAH, EFHB, RPS6KA3, GPAT4, EIF2B4, CTU2, TMEM126B,
TMEM60, KDSR, MAPRE2, SDHAF3, GNPDA2, PIGV, OGFOD3, ARL2, HMMR, SSU72, H3-3B, ARCN1, C16orf54, AP2A2, GTF2E2, ASH2L, LOC100505932, LOC100289361, GLA, YWHAG, MAFF, MPPE1, PCDH8, CLASP1, SMIM19,
HARS1, SEC11C, POR, GRB2, BTBD10, BUD31, ZFP64, PRCP, PMAIP1, HLA-J, C1GALT1, LOC100507221, TRIM35, PBX3, CEP76, VPS4B, TMEM68, ARSA, PABIR1, NOL9, UBE4A, AGBL5, CCDC88A, GINS4, ZNF596,
PRKACB, EIF4EBP1, EMILIN1, NAT9, CAAP1, ATRAID, ZBTB10, GOLGA8A, LOC100287896, ACTR1A, TMX3, CYTH3, PPP4R3C, LRWD1, BBS12, CDC27, ATP6V1B2, ARL15, ARAP1, TMEM101, PANK4, CNOT7, DIAPH1, CTBS, C19orf81,
PABPC5, ETV2, LONRF1, NMI, TNFAIP8
